Organism: Homo sapiens
Source: ChEA3 tissue library, other lower GI
Content: genes co-expressed with the factor in samples of this tissue

Co-expressed genes (300):
CPTP, UNC93B1, RASSF7, CRB3, GGA1, HDHD3, CNKSR1, SERINC2, RNPEPL1, MPST, TMC4, WASH7P, PRRG2, ARRDC1, STXBP2, CDK2AP2, CRIP2, DNAAF3, CLDN3, PPP1R13L, HID1, GPAA1P2, PACS2, LLGL2, AP1M2,
RAB4B, CAPN1, NOXA1, UCP2, FAAH, DNAJB13, ASPSCR1, KRTCAP3, RAB25, ZNF524, HOXB8, SAMD10, HSF1, ARHGAP8, C10orf95, ZNF444, RIPK3, PAK4, HOXB7, VAMP8, CRYBB2, SH3GLB2, SLC25A39, HOXB5, IGHMBP2,
MT-ND1, IRF7, KRT19, RALY, SPPL2B, PANX2, BICDL2, SMIM22, SLC25A10, TMEM134, GALE, HAGH, PKP3, DGLUCY, BSPRY, HOXB6, ZNF513, REXO1, SDF2L1, CSNK1D, ADCK5, CYB561, TST, VMAC, CLTB,
HOOK2, RP11-231C14.4, R3HDM4, CLASRP, ANXA11, CIMAP1B, RNF10, TRPM4, MED16, MIF4GD, RABL6, CUEDC1, SLC38A10, SYNE4, MTND5P10, FAM50A, NPDC1, LDHD, MTCO2P12, SIRT7, MT1F, MAGIX, YPEL3, ATG4B, ICA1,
E4F1, GPAA1P1, METTL25B, POLRMTP1, DPP9, ISG20, RAB40C, MTCO3P22, ZNF672, CCDC60, STAP2, MTATP8P1, RP13-104F24.3, ID1, IDH2, LIME1, LYPLA2, ARSA, GPX1, RTKN, FBXW5, TMEM265, GCHFR, GBP1P1, ZNF787,
EPN1, ALDH16A1, EVPL, LAD1, MKNK2, LRWD1, SFTA2, PLPP2, MSANTD1, COMTD1, AGPAT2, SSH3, WDR13, KCNJ5, GPR108, SMPD2, PRR34, PYY, CFAP157, ELMO3, UBE2J2, IRF3, LRRC75B, GIPC1, SVIP,
EME1, TUSC2, RABEP2, RASAL1, CASZ1, DYNC2I2, SIGIRR, PNPLA2, NAPRT, GAL3ST1, OTUD6A, VAMP2, PRR5, DNM2, SACK1H, CRACR2B, PLA2G10, MRI1, ZDHHC12, ATP5F1E, ZDHHC24, URAHP, ZNF213, AP2A2, MT-CYB,
RPSAP69, RAB11FIP4, C11orf52, LSR, EDF1, HRAS, MTFP1, BRICD5, ANKRD37, UBALD2, NR1H2, BRI3, MIF, CATSPERD, MTATP6P1, LIMS4, P2RY11, ANTKMT, FOXA2, TCIRG1, TNK1, ARHGAP39, INPP5K, CFAP100, CBLC,
EIF3EP2, NEIL1, TAFAZZIN, DUSP23, SPHK2, C19orf33, AXIN1, PKN3, LRTOMT, FBXW4, PCYT2, MVK, ARHGDIA, SYCE1L, DDRGK1, YJU2B, PWWP2B, CNPPD1, FASTK, ABCA7, MIDN, SPATA2L, ADAM15, GLTP, CDC34,
TMEM259, AC013262.1, MGLL, MT2A, GJB1, CDK11B, TMSB10, TRABD, CRIP1, MRPL41, AC004019.10, MT1B, DRC7, NHERF2, CITED4, DAPK2, GP9, KRT18P29, CBY2, BRF1, MED25, TMEM125, DNAI2, NQO1, TJP3,
RIIAD1, MTND4P35, KRT7, DLX5, MS4A8, DMTN, NR2F6, PRRG3, WFDC2, NEK8, FAM234A, ARFGAP2, RAD9A, RP11-460N20.7, RP11-331G2.6, CFAP276, B3GALT4, LRRC36, C11orf97, RP11-5A11.1, PRR22, PCBD1, CORO1B, CIB1, CCDC38,
GMPPA, HMGB1P24, SCAMP4, BAG6, TUBB4B, RHOT2, INF2, PIERCE1, ASL, ATG9B, LENG9, IL17RC, ATP5F1D, AC073551.1, CLUH, SYNGR2, RNF208, CCDC88B, CALML4, MROH1, MT1E, AJM1, PTGES2, LARP1B, KLHDC4

Transcription factor: SCX (scleraxis bHLH transcription factor)
